# asparagine metabolic process (GO:0006528)

Organism: Drosophila melanogaster
Source: FlyEnrichr library GO Biological Process GeneRIF
Set type: genes linked to the term through PubMed papers that mention both

Genes (10):
192347, Amyrel, aub, dpp, Pngl, Scr, Snap29, Src64B, Syt1, tud
